Organism: Homo sapiens
Source: ChEA3 tissue library, urinary
Content: genes co-expressed with the factor in samples of this tissue

Co-expressed genes (300):
C14orf180, NAA60, SMIM10L2B, AC213203.1, OR2A1, TRGV3, RP11-50E11.2, ACOT6, EEF1DP2, OR52V1P, AC090958.5, PGBD4P3, AC130709.1, RP11-73B2.6, RP11-343C2.9, BMS1P21, ORAI3, RP11-301M17.1, AC018804.6, ABHD16A, RNASE3, RP5-875O13.6, RP5-937E21.8, RP11-119D9.4, RP11-23J9.6,
CTD-2285G11.1, PINK1, H3P4, WASHC2FP, SUGT1P1, REP15, CYP4F25P, PRSS51, RP4-614O4.11, OR6E1P, RP11-157L3.6, RP11-193F5.4, ANKRD62P1, TRIM26BP, RP11-407P15.1, PTCHD3P1, LINC02881, RP3-511B24.5, RNASE2, FAM187B2P, XXBAC-BPG181B23.6, RP11-369J21.13, CTXN2, XX-FW81066F1.2, FSIP1,
ACKR5, PFN1P3, LMO7DN, RP11-403I13.9, AC004381.8, CTD-2666L21.1, MIPEPP3, RNASE4, RP11-322E11.6, SMIM10L2A, RP11-262H14.11, HNRNPA1P7, SIGLEC22P, RP11-605P22.1, AP002884.2, RP11-236F9.2, RAB40AL, TRGV1, RP11-84A14.6, RP11-505K9.4, PGA5, GLUD1P2, DEFB109D, ANG, AC016582.2,
CYP2G1P, VPS11, RP11-508N22.9, RPS3AP34, LA16C-306E5.2, RP11-214K3.25, KRT18P12, OR5AH1P, LGALS9DP, PDPK1, LIAT1, FAM86B2, OVCA2, C6orf47, PKD1L3, RP13-210D15.4, ST7, AC018735.1, CTD-2313N18.7, MRPL35P3, CCDC196, GS1-259H13.13, RP11-475I24.9, OR7E47P, RP11-343C2.7,
PSPC1P1, LILRA3, FLVCR2, PPP1R2P1, RP11-100G15.10, RP11-885B4.2, ESRRAP2, RPL23AP51, AGAP13P, RP11-77K12.5, OR2A42, OR3A3, RP11-134E15.1, NRN1L, MBL1P, BMS1P7, AC007272.3, RP11-474N8.9, ANTXRLP1, RP1-172H20.4, RP11-307N16.6, GLUD1P6, RP11-795F19.5, SPTLC1P1, RP11-586K12.13,
RP11-108M9.5, MBLAC1, RPS4XP16, HNRNPA1P62, ENPP7P3, AC023908.1, SRP54-AS1, RP11-403F21.4, RP1-302G2.5, RP11-403P17.5, CR848007.2, CLDN34, CHRM1, TSSK2, OS9, OR51K1P, AP003419.11, PDPK2P, RP11-134G8.6, SCAMP1, AC055876.1, RP11-58C22.1, RP11-266K4.1, IGKJ2, KIAA0040,
RP11-213G2.1, HMGN2P28, AC007389.1, RP11-382B18.5, SAA2-SAA4, PDXDC1, HMGN2P27, ENPP7P1, RP11-111F5.5, AC144568.4, CCPG1, NPPA, RP11-119J18.1, IDSP1, RP11-1223D19.2, RP11-727A23.1, MISFA, FAM238A, TSTD3P, CCL27, RP11-903H12.5, SMURF2P1, RP3-465N24.5, RP11-402G3.5, VENTXP6,
OFD1P6Y, RP11-402G3.3, C1QTNF9B, RP11-346J10.2, TEX12, RP11-204M4.2, NINJ2, GPR146, XXBAC-BPG32J3.20, RP11-23J9.7, SPAAR, ZBTB45P1, RP11-12A20.13, SELENON, RP11-104G3.2, TRIOBP, YTHDF3, GCSHP3, TRGV2, TEN1, AC131097.4, NUDT7, OR5BK1P, AC027682.1, BTNL10P,
RP11-119F19.4, OR52H2P, PFN1P4, RPS21P4, GLUD1P3, ZNF705EP, STRIP1, NR2E3, RP1-172N19.1, ZNF705A, SYNJ2BP-COX16, RP11-697N18.3, RP11-100G15.12, AC243587.1, HMGN2P5, RIOX1, FAM86FP, RP11-690I21.3, GRIFIN, RFPL1, CCDC192, AGAP10P, PARP4P3, RP11-27I1.4, GBGT1,
PFN1P6, PTP4A1P6, RP11-106M3.2, UBXN8, TEX21P, CATSPERZ, RPS10P2, SNAPC5P1, PCBP2, PFN1P8, UNC119B, RP11-763B22.3, PPP1R2, BRD3OS, RP11-702H23.2, POM121L9P, GOLGA8M, CTXND1, RPL23AP53, HMGB1P35, MT1A, HLA-J, RP11-392E22.5, RP11-727A23.8, MRPS31P4,
HCG27, RP11-522B15.6, ST3GAL1P1, TMEM191B, RP11-81A22.5, CCDC175, RP11-123K3.4, SAPCD1, SPDYE18, CAPN3, AC010547.9, BEND3P3, RP11-506K19.1, BBOF1, RP11-756A22.7, NDUFV2P1, THTPA, BMS1P12, SEC16B, ZDHHC4, RP11-303G3.6, PHF24, CHMP4A, ALX3, RP11-141C7.5,
AC093724.2, CTC-295J13.3, AC005779.2, NUPR2, LAP3, FAM86HP, RP11-96L14.7, AMD1P1, RP11-146B14.1, NEURL4, IGSF22, AGAP7P, CDRT15, TPTE2P3, AC073135.8, CICP6, FAM86KP, ST6GALNAC6, KRTAP5-2, CEP164P1, CH17-13I23.3, RP4-777O23.3, IMPA1P1, ZBTB32, AC138028.1

Transcription factor: ZBED1 (zinc finger BED-type containing 1)
